GO term: regulation of extrathymic T cell differentiation
Species: Canis lupus familiaris
Database: Gene Ontology annotations
Description: Any process that modulates the frequency, rate or extent of extrathymic T cell differentiation.
Identifier: GO:0033082
Parent terms: is a regulation of T cell differentiation
Regulates: regulates extrathymic T cell differentiation
Aspect: biological process
Evidence codes: IEA electronic annotation

Genes annotated directly (2):
- PRDM1 (PR/SET domain 1): involved in, IEA
- ZNF683 (zinc finger protein 683): involved in, IEA
